Organism: Homo sapiens
Source: Enrichr library BioPlex 2017
Set type: proteins that physically interact with the named protein or belong to its complex
Resource: http://bioplex.hms.harvard.edu/

Genes (19):
- ISG20 (interferon stimulated exonuclease gene 20)
- DUSP23 (dual specificity phosphatase 23)
- FMO5 (flavin containing dimethylaniline monoxygenase 5)
- FADS3 (fatty acid desaturase 3)
- FYTTD1 (forty-two-three domain containing 1)
- GJB7 (gap junction protein beta 7)
- DUSP22 (dual specificity phosphatase 22)
- MED21 (mediator complex subunit 21)
- TIGD5 (tigger transposable element derived 5)
- HOXB5 (homeobox B5)
- PACC1 (proton activated chloride channel 1)
- VDAC3 (voltage dependent anion channel 3)
- CD69 (CD69 molecule)
- TMEM185A (transmembrane protein 185A)
- KIFAP3 (kinesin associated protein 3)
- SLC25A41 (solute carrier family 25 member 41)
- PCDHGC3 (protocadherin gamma subfamily C, 3)
- IDO2 (indoleamine 2,3-dioxygenase 2)
- RPS27 (ribosomal protein S27)

Gene list: C8orf47
